# gap junction

Organism: Homo sapiens
Source: Harmonizome dataset GO Cellular Component Annotations 2015
Set type: cellular component

A cell-cell junction that is composed of an array of small channels that permit small molecules to pass from one cell to another. At gap junctions, the membranes of two adjacent cells are separated by a uniform narrow gap of about 2-4 nm that is spanned by channel-forming proteins called connexins, which form hexagonal tubes called connexons. (Gene Ontology, GO_0005921)

Genes (14):
- GJA4 (gap junction protein alpha 4)
- SPECC1L (sperm antigen with calponin homology and coiled-coil domains 1 like)
- GJC1 (gap junction protein gamma 1)
- CALB2 (calbindin 2)
- GJA1 (gap junction protein alpha 1)
- PANX1 (pannexin 1)
- PANX3 (pannexin 3)
- DBN1 (drebrin 1)
- TJP1 (tight junction protein 1)
- MIP (major intrinsic protein of lens fiber)
- PANX2 (pannexin 2)
- DSC1 (desmocollin 1)
- GJB3 (gap junction protein beta 3)
- GJA5 (gap junction protein alpha 5)

Link: http://amigo.geneontology.org/amigo/term/GO:0005921
